# Activated Pi3K-Delta Syndrome

Organism: Homo sapiens
Source: Harmonizome dataset DisGeNET Gene-Disease Associations
Set type: disease
Association: gene-disease associations curated from genetic association studies
Measurement: genetic association by data aggregation from genome-wide association and other genetic association studies

Genes (10):
ACTB AKT1 B3GAT1 EOMES PIK3CA PIK3CB PIK3CD PIK3CG PIK3R1 PTEN

Link: https://www.disgenet.org/browser/0/1/0/C3714976
